pentanedione chemotaxis variant
Caenorhabditis elegans, WormBase phenotype annotations

Any variation in the directed movement of a worm in response to a specific concentration gradient of pentanedione.

Identifier: WBPhenotype:0001500
Parent terms: is a AWC odorant chemotaxis variant

Genes whose perturbation gives this phenotype (6):
- daf-2 (Insulin-like receptor subunit beta;Protein kinase domain-containing protein;receptor protein-tyrosine kinase): (allele) WBPaper00061941
- egl-32: (allele) WBPaper00004310
- egl-4 (cGMP-dependent protein kinase;cGMP-dependent protein kinase egl-4): (allele) WBPaper00004310
- gcy-28 (Receptor-type guanylate cyclase gcy-28): (allele) WBPaper00032215
- inx-19 (Innexin-19): (allele) WBPaper00032215
- nsy-1 (Mitogen-activated protein kinase kinase kinase nsy-1;mitogen-activated protein kinase kinase kinase): (allele) WBPaper00032215
